Organism: Xenopus laevis
Source: Gene Ontology annotations
Aspect: molecular function
Evidence codes: IEA electronic annotation; ISS sequence or structural similarity

Genes annotated directly (1):
- gck.L (glucokinase (hexokinase 4) L homeolog): enables, IEA; ISS

Genes annotated directly: enables, IEA (5):
hk1.L hkdc1.S hkdc1.L hk3.S hk3.L

GO term: D-glucose binding
Binding to D-enantiomers of glucose.
Identifier: GO:0005536
Parent terms: is a monosaccharide binding
